Organism: Homo sapiens
Source: miEAA, miRPathDB Reactome mature

microRNAs (11):
- hsa-miR-1237-5p
- hsa-miR-130a-3p
- hsa-miR-301b-3p
- hsa-miR-328-5p
- hsa-miR-4488
- hsa-miR-4697-5p
- hsa-miR-615-3p
- hsa-miR-653-5p
- hsa-miR-6716-5p
- hsa-miR-6730-5p
- hsa-miR-6885-5p

microRNA set: NOTCH3 Activation and Transmission of Signal to the Nucleus
